# Pregnenolone Biosynthesis R-HSA-196108

Organism: Homo sapiens
Source: Enrichr library Reactome 2022
Set type: genes taking part in a curated pathway
Resource: https://reactome.org/download-data

Genes (12):
AKR1B1 CD163L1 CYP11A1 FDX1 FDX2 FDXR STARD3 STARD3NL STARD4 STARD6 TSPO TSPOAP1
